# PMC3131055__F1

Organism: Homo sapiens
Source: Harmonizome dataset PFOCR Pathway Figure Associations 2023
Set type: pathway

Wolbachia-induced responses of specific cell types (Pathway Figure Optical Character Recognition, )

Genes (14):
CD14 CD40 CD80 CD86 CXCL1 CXCL2 MAL MYD88 TLR2 TLR3 TLR4 TLR6 TLR9 TNF

Study: PMC3131055
Link: https://pfocr.wikipathways.org/figures/PMC3131055__F1.html
